# heart valve formation (GO:0003188)

Organism: Rattus norvegicus
Source: miEAA, GO Annotations indirect mature

microRNAs (1):
rno-miR-101a-3p
